# ribonucleoside-diphosphate reductase activity, thioredoxin disulfide as acceptor

Organism: Bos taurus
Source: Gene Ontology annotations
Aspect: molecular function
Evidence codes: IBA biological aspect of ancestor; IEA electronic annotation

Catalysis of the reaction: 2'-deoxyribonucleoside diphosphate + thioredoxin disulfide + H2O = ribonucleoside diphosphate + thioredoxin. Thioredoxin disulfide is the oxidized form of thioredoxin.

Genes annotated directly (3):
- RRM2 (ribonucleotide reductase regulatory subunit M2): enables, IEA
- RRM1 (ribonucleotide reductase catalytic subunit M1): contributes to, IEA | enables, IEA; IBA
- RRM2B (ribonucleotide reductase regulatory TP53 inducible subunit M2B): enables, IEA; IBA

Identifier: GO:0004748
Parent terms: is a ribonucleoside-diphosphate reductase activity
